Organism: Nakaseomyces glabratus CBS 138
Source: Gene Ontology annotations
Aspect: molecular function
Evidence codes: IEA electronic annotation

Genes annotated directly: enables, IEA (12):
CAGL0C04389g CAGL0C04411g CAGL0K11440g CSE4 HHF1 HHF2 HHF3 HHT1 HHT2 HHT3 HTB1 HTZ1

GO term: structural constituent of chromatin
The action of a molecule that contributes to the structural integrity of chromatin.
Identifier: GO:0030527
Parent terms: is a structural molecule activity
